positive regulation of synaptic transmission, dopaminergic
Homo sapiens, Gene Ontology annotations

Any process that activates, maintains or increases the frequency, rate or extent of dopaminergic synaptic transmission, the process of communication from a neuron to another neuron across a synapse using the neurotransmitter dopamine.

Identifier: GO:0032226
Synonyms: up regulation of synaptic transmission, dopaminergic; up-regulation of synaptic transmission, dopaminergic; upregulation of synaptic transmission, dopaminergic
Parent terms: is a regulation of synaptic transmission, dopaminergic; is a positive regulation of synaptic transmission
Regulates: positively regulates synaptic transmission, dopaminergic
Aspect: biological process
Evidence codes: IEA electronic annotation; ISS sequence or structural similarity

Genes annotated directly (2):
- ARRB2 (arrestin beta 2): involved in, IEA
- FLOT1 (flotillin 1): involved in, ISS (has input SLC6A3; happens during protein kinase C signaling); IEA
